Organism: Caenorhabditis elegans
Source: WormEnrichr library GO Molecular Function AutoRIF Predicted zscore
Set type: genes predicted for the term from their co-expression with genes already linked to it

Genes (200):
aap-1, ani-1, apc-1, apc-17, apr-1, aspm-1, athp-1, athp-2, atm-1, attf-3, B0511.12, bath-11, bath-12, bath-19, bath-34, bath-7, bltp-2, bmk-1, brf-1, btf-1, C09D4.4, C16C8.21, C18H2.2, C27F2.7, C28A5.1,
C30G12.6, C32D5.10, C50B6.3, C50F2.2, ced-5, citk-2, clk-2, cmtr-1, D1044.6, dcaf-1, dcr-1, ddb-1, depd-5, dgk-4, dhc-1, dna-2, dock-11, dog-1, dom-3, duo-1, duo-3, ecps-1, eel-1, ego-1, F01G4.4,
F26F2.7, F26G1.1, F52C6.3, F54B3.1, fbxa-198, fcd-2, gcn-2, gei-6, gex-3, gldr-2, glp-1, gon-4, gsox-1, hcp-1, hecd-1, heri-1, him-1, hira-1, hmp-2, hrpk-2, htp-3, hum-2, icp-1, ints-1, ints-2,
isw-1, jmjd-1.2, K03H1.11, K05C4.4, K06B9.4, K12D12.5, kin-18, kin-4, klp-19, lat-1, let-363, let-711, let-716, let-765, lex-1, lin-13, lin-49, lrg-1, lst-6, M116.5, mask-1, mel-28, mes-3, mes-4, met-2,
mip-2, mlst-8, mre-11, msh-5, msh-6, mtk-1, mut-7, nefr-1, nfi-1, nmy-2, nos-1, npp-10, npp-14, npp-15, npp-21, npp-3, npp-6, ocrl-1, par-3, par-4, phka-1, picd-1, pid-5, pik-1, pold-1,
pole-1, polq-1, ppm-1.D, prp-8, ptc-1, R05D3.12, R10H10.7, R119.1, R11D1.1, rad-50, rcor-1, rde-1, rev-3, rgr-1, rict-1, rig-4, rin-1, rmh-1, rod-1, rrf-3, rtel-1, sas-1, scc-1, scc-2, scc-3,
scpr-1, sep-1, sin-3, sinh-1, smc-3, smc-4, smc-5, smc-6, smg-3, smgl-2, snpc-4, spd-5, spr-5, srgp-1, ssl-1, sumv-1, T11G6.5, T16G12.6, T24B8.7, T26A5.2, taf-1, tbcd-1, tbck-1, thoc-2, tim-1,
toe-1, tra-2, trr-1, ubr-4, ubr-5, unc-40, unc-71, usp-48, vab-1, vps-8, W09D6.1, Y119C1A.1, Y35H6.3, Y37H2A.18, Y37H2A.7, Y53C10A.1, Y57A10A.4, Y79H2A.4, ythc-2, zim-3, ZK688.5, ZK809.5, znfx-1, ztf-20, zyg-9

Set: 5'-3' DNA helicase activity (GO:0043139)
